histone demethylation
Homo sapiens, Harmonizome dataset GO Biological Process Annotations 2015

The modification of histones by removal of methyl groups. (Gene Ontology, GO_0016577)

Link: http://amigo.geneontology.org/amigo/term/GO:0016577
Set type: biological process

Genes (22):
- HSF4 (heat shock transcription factor 4)
- JMJD6 (jumonji domain containing 6, arginine demethylase and lysine hydroxylase)
- KDM1A (lysine demethylase 1A)
- KDM1B (lysine demethylase 1B)
- KDM2A (lysine demethylase 2A)
- KDM2B (lysine demethylase 2B)
- KDM3A (lysine demethylase 3A)
- KDM4A (lysine demethylase 4A)
- KDM4C (lysine demethylase 4C)
- KDM4D (lysine demethylase 4D)
- KDM5B (lysine demethylase 5B)
- KDM5C (lysine demethylase 5C)
- KDM5D (lysine demethylase 5D)
- KDM6A (lysine demethylase 6A)
- KDM6B (lysine demethylase 6B)
- KDM7A (lysine demethylase 7A)
- KDM8 (lysine demethylase 8 (putative))
- PHF2 (PHD finger protein 2)
- PHF8 (PHD finger protein 8)
- RIOX1 (ribosomal oxygenase 1)
- UBE2B (ubiquitin conjugating enzyme E2 B)
- UTY (ubiquitously transcribed tetratricopeptide repeat containing, Y-linked)
